PD231715
Homo sapiens, Probes & Drugs

Targets (4):
- RAB9A (RAB9A, member RAS oncogene family): biochemical pActivity 6.15
- NPC1 (NPC intracellular cholesterol transporter 1): biochemical pActivity 5.85
- HPGD (15-hydroxyprostaglandin dehydrogenase): biochemical pActivity 4.9
- SMN1 (survival of motor neuron 1, telomeric): biochemical pActivity 4.95
